Organism: Homo sapiens
Source: Enrichr library UK Biobank GWAS v1
Set type: genes mapped to variants associated with a trait
Resource: https://www.ukbiobank.ac.uk/tag/gwas/

Genes (13):
AIF1, DHX16, FKBPL, HLA-A, HLA-DQA1, HLA-DRB1, MDC1, MICB, NFKBIL1, OR2J3, TAPBP, ZNF184, ZSCAN31

Gene set: Self-reported multiple sclerosis 20002 1261
